# epithelial cell morphogenesis

Organism: Canis lupus familiaris
Source: Gene Ontology annotations
Aspect: biological process
Evidence codes: IBA biological aspect of ancestor; IEA electronic annotation; IMP mutant phenotype; ISS sequence or structural similarity

The change in form that occurs when an epithelial cell progresses from its initial formation to its mature state.

Genes annotated directly (9):
- CLDN3 (claudin 3): involved in, ISS; IEA
- DACT2 (dishevelled binding antagonist of beta catenin 2): involved in, IEA
- PKHD1 (PKHD1 ciliary IPT domain containing fibrocystin/polyductin): involved in, IMP PMID:32698519
- POF1B (POF1B actin binding protein): involved in, IBA; IEA
- RAB25 (RAB25, member RAS oncogene family): involved in, IEA; ISS
- RILPL2 (Rab interacting lysosomal protein like 2): involved in, IEA
- SIPA1L3 (signal induced proliferation associated 1 like 3): involved in, IBA; IEA
- SPINT2 (serine peptidase inhibitor, Kunitz type 2): involved in, IBA
- VSIG1 (V-set and immunoglobulin domain containing 1): involved in, IEA

Further genes annotated to more specific terms (7):
- AMOTL2 (angiomotin like 2)
- CCDC88C (coiled-coil domain containing 88C)
- CDH5 (cadherin 5)
- COL18A1 (collagen type XVIII alpha 1 chain)
- LUZP1 (leucine zipper protein 1)
- MET (MET proto-oncogene, receptor tyrosine kinase)
- STC1 (stanniocalcin 1)

Identifier: GO:0003382
Parent terms: is a cell morphogenesis; part of epithelial cell development
Child terms with annotated genes: endothelial cell morphogenesis (5); apical constriction (2)
